Set: BCP1
Species: Homo sapiens
Database: Harmonizome dataset CCLE Cell Line Gene Expression Profiles
Description: EBV negative PEL cell line. (BRENDA Tissue and Enzyme Source Ontology, BTO_0002728)
Set type: cell line
Association: gene-cell line associations by differential expression of gene across cell lines
Measurement: gene expression by microarray

High expression (523):
CD200R1 IL10 EPX SAMD3 GPBAR1 RTBDN NTSR2 IL12A SLC4A5 DEF8 CHD5 CCR3 GPR25 SULT1A2 ADAT3 LTA4H AMER3 CCDC126 OGDH SULT1A1 PIK3C3 FASTKD4 MRPL32 TRIM61 GTSF1
ZNF394 ASZ1 DAZL PPIA STARD3NL ZKSCAN5 SELPLG METTL25 STK16 CASP3 AVL9 PSMA2 AAMP LOC100506314 PMVK MAP3K3 IL2RB RTP4 ILDR1 RABGGTA ZFYVE28 COX7B2 TBX20 SLC66A3 COX7C
NOAZFP ZNF45 CNGB3 FAM90A1 VDR BRDT ZSCAN25 POLD2 HYKK ACTL8 SERPINB9 PHKA1-AS1 TUSC2 METTL23 SCARNA17 MAPK12 LOC100132735 NDUFS7 XPNPEP1 TPO MAGEC3 RPL37A ZNF750 MEI1 MSANTD4
CARD18 KLK2 DEFB126 TERT MAGEC1 LOC100507424 NXT2 DPY19L1 CEP128 KATNAL2 ATXN7L1 MAP7D2 CSMD1 DUSP16 ACTR8 TOMM7 TUBB3 SH3GL2 ADAMTS20 UQCR11 TSC22D4 ALKBH7 PXT1 SLC16A10 ZNF546
STX8 TACO1 CD320 SLCO1B1 NDUFA7 PASD1 ZNF317 NDUFA11 ZNF208 KIN PET100 NUDCD3 ZNF142 CACTIN CYCS HESX1 APTX COX14 COQ3 SLAMF7 DSCR4 KLF13 DUS1L PFDN5 TCTN3
ABHD14A COXFA4 CSTL1 MID2 MDM2 RAB36 TMEM259 LINC00174 ANKRD26 THOP1 CALCR PRKACB LOC100507480 PAGE4 UMODL1 ADGRG5 TARBP2 AEN CIDEB IRF4 ANAPC5 LSM10 CHST12 CDK13 PSTPIP1
ZNF653 POPDC1 TYW3 CCR5 ENPP2 TP73 MCRS1 SEPTIN7P2 PHF19 PPP1R7 PRADC1 DDX56 MTRR LOC100507600 LOC100130700 ADCK1 PIN1P1 NT5C3A LMBR1L NAGA IL16 KLF2 RPL13 GNG7 OR1F2P
XRCC5 ZBTB40 PCDHGA1 PHKG2 DEFB123 GALK1 CMTM7 VIPR2 DENND1A EPB41L4A TSHR SOAT2 ZDHHC14 FLOT2 AIMP2 C10orf95 ZNF852 FERRY3 RNF34 INTS15 TMED4 ZSCAN20 C1RL-AS1 TIMM13 DAZAP2
PER3P1 STRADA RBM45 ITM2C LRRC39 EOGT FAM185A ODAD1 LOC100505478 BTNL2 TEDDM1 CLCNKB CLIC5 ITGA6 CORO7 PLEKHA8 ETFDH FOXRED1 FASTKD2 RAC3 MGC15705 MRPL54 LINC00545 LSM5 DMC1
GZMH URGCP POPDC1-AS1 BLOC1S1 MBD1 OR8G1 RFXANK DPY19L1P1 MRPL12 WIPI2 KLHL8 HTR2C BUD23 OR51B5 KBTBD3 PPT2 MUC1 ING5 QTRT1 MYLK-AS1 STK40 LOC100652911 LSAMP-AS1 HBD LETM1
IL21R DNPEP USP51 CWF19L2 AGGF1 NOP2 TMUB1 ADAM22 HPSE2 ZIM3 NT5C1B CHRM5 CASP7 MFNG GAR1 CASP9 MRPS7 KRTAP1-3 RPA3 WDR83 HTR1B LOC100507520 S1PR4 ARSF EFHD2
SLC38A10 MYG1 SNHG15 MAPDA PLEKHG7 STPG4 YAF2 TRPM6 SLC25A31 ZMYM3 NPFFR2 FBXO33 NR6A1 RUNDC3B STK11IP OR8G2P POP5 DNAJB8 NAA11 KBTBD2 PANX3 CCDC34 MYDGF OTX1 NOP9
GUF1 ATP13A1 OTOGL LOC284865 MBTPS1 SLC25A14 VPS41 CRX MC3R IRS4 BATF B3GAT3 ZNF557 ACAD10 CD48 ZNF200 YY2 GET3 CAPN6 PUS7L CLPP MED16 SNHG14 MIOS LOC100507443
MANEA B4GALT6 PPIL6 TFCP2 SLC24A2 PTPN18 ADA RAMP3 RNF167 ATG4A SPATA20 PRDM1 SNTG1 GARIN3 FRG1 PSMC5 POMK PLAC4 SPATA31F1 LOC100506258 PCDHA3 HSPA12B ISG20 PNRC2 LOC643355
FAM174C PRR22 NICN1 TENT5C PBXIP1 HOXB1 AGA CNOT9 HPS1 MAP2K2 SEPTIN7 RGR MUSK CASP1 SLC5A8 TIMM17B GTF2F1 CEP76 EFNA4 NDUFAF1 FAM53B ATP5F1D LY9 MROH8 ETNPPL
SPATA25 TUBA1C CCNYL2 TXNDC11 MALSU1 ETFRF1 DNAH3 GCHFR UBAP2 POC5 ZNF365 TYW1 SAA3P SPDYE1 GMPR2 ZNF81 SPCS1 TIMM8B KRTAP4-3 ORMDL3 HIPK4 LOC100507461 EMP3 ANKRD26P3 ASIC3
HELB NUP42 KEAP1 FAF1 CRADD SLC25A42 NIPAL2 PRPF19 ZSCAN32 CD38 SENP2 TKFC FAM227B SYCE3 EZHIP ISL2 GPATCH4 UBXN2A SAXO1 PRSS55 SWSAP1 DNAI2 DMP1 DDX42 TBCEL
CFAP43 PRELID1 LARP4 POLR2J ZC3H3 NDUFA2 BPIFB4 NMBR ALG10 DCTN3 GPC5 SSR4 ITM2A CRYBB3 CREBL2 IL17RA SNTN PIGB PKHD1 C9orf163 ATP1B4 DAZAP1 TNIP2 SIRAL1 SAXO6
DDX49 SLC60A2 OCA2 MPLKIP MON2 CSNK1G2 GLRA2 TRAT1 PIGS GZMA H2BW2 BCS1L PLBD1 FDX1 PIM2 ZZEF1 CCDC47 ASCC3 ELMO1 APBB1 ALG10B SFXN4 GHRHR TPTE PEX2
TMEM208 ASMT YKT6 POM121L2 FAM221A MMACHC IFI30 SLC35E3 DCC GTF3A RNF125 MRPL4 PROK2 ALKBH3 LTB4R SCARNA2 FLAD1 PNKD CFAP68 XAB2 CST13P TTC28-AS1 SCP2 ZNF225 YJU2
RGS6 DLEC1 TPGS2 SYNE1 ESYT1 ATP5MC3 NHLRC4 NDUFB2 TECTA LMNTD2 OPTC PCYT1A CD3E SLC7A14 TBC1D21 LAMP5 ZNF2 RXYLT1 AMDHD1 ASB14 STK17A SLCO1A2 GALK2

Low expression (218):
ARL6IP1, METTL4, STK25, PRRC1, EIF2AK2, ZBED1, BRD3OS, ZMYM1, KIF16B, ISOC2, TTC29, KLF6, FADS3, BRD3, DHRSX, DEK, PRRC2C, TMTC4, TRIM44, MPND, B3GNT1, MYL12B, SMCO4, ZSCAN31, C1orf198,
CCSER2, TMEM231, MFHAS1, CAPN1, ARHGAP17, RRAGA, MICAL3, RAB40B, CTSB, NME4, ZNF362, LPIN2, TEX30, OLIG3, RBCK1, NSMF, TLE5, ZCCHC2, TMEM205, NT5C3B, DTX3L, KDM5B, ZNF252P, CD99P1, LIFR-AS1,
CTNNA2, ACOT9, IDH2, TUBB2A, MAFF, LIPA, ARRDC2, PHYH, RAB11A, WSB2, LOC100507507, INPP5A, JADE3, MIDEAS, GNA11, SC5D, UBE2L6, GPT2, LOC554206, CLIP2, CDCA7, CYFIP1, VSIG10, TPM4, PFKFB3,
RGL2, CASK, CSNK1G3, TLCD3A, MYL12A, TSPAN6, TTC8, PLIN3, SOX4, PARP14, SLC27A1, AGPAT3, ZMIZ1, UNC119, PRMT6, SUMO3, ACSS2, PRDX2, RSF1, MVB12A, MNS1, NEK6, UEVLD, UBAC2, MYLK4,
MT2A, CD81, ZKSCAN4, SEPTIN11, ARHGEF10, LYSMD2, MEOX2, CEP70, DNAJC5, FLJ35816, ACTN1, NIPA1, AHR, ZDHHC1, TAB3, AGRN, KDSR, BIVM, LOC730101, TGIF1, SLC35G3, PIMREG, TARBP1, ASB17, MTCH1,
TSPO, CST3, ZBTB8A, CERT1, ERRFI1, SORT1, ZNFX1, EPOP, CYB5A, STAU1, ZBTB10, CORO1B, ALCAM, COMMD10, SCD, HK1, QNG1, ADGRA3, DBN1, ZDHHC2, BCL9L, RHOC, PELI3, LOC100289092, MBOAT7,
TBC1D32, ATP6V0E2, PPP1R3D, ZNF891, RDH11, NPTXR, GCA, USP32, SLC44A2, RNASET2, OR2B6, USP40, ASB13, SH3YL1, SLC9D1, RIPOR1, CPNE1, RTN4, ZFHX3, MBOAT2, OPTN, CHMP5, PRTN3, LOC339685, ETS2,
PEA15, RNF139, ANKS6, ZNF57, TAF9B, CSDE1, ZNF286A, HIF1A, ENDOD1, TSPAN13, KRTAP5-9, ENO2, RSRC1, SLC12A7, CUL4A, TSC22D2, ADAM21, EXO1, SPIRE1, C2CD2, SUCO, CPNE2, LAPTM4B, CBLB, CTBP2,
ZNF10, LCOR, TRIQK, CPT1A, S100A16, ST7L, SLC15A4, TTC39A, NRBP2, UBE2K, HTN1, SETX, TCERG1L, APOBEC3F, CD99, RAB15, GMFB, TBC1D4
